GO term: O-methyltransferase activity
Species: Mus musculus
Database: Gene Ontology annotations
Description: Catalysis of the transfer of a methyl group to the oxygen atom of an acceptor molecule.
Identifier: GO:0008171
Parent terms: is a methyltransferase activity
Child terms with annotated genes: methyltransferase cap1 activity (2); carboxyl-O-methyltransferase activity (7); catechol O-methyltransferase activity (2); acetylserotonin O-methyltransferase activity (1); 3-demethylubiquinol 3-O-methyltransferase activity (1); RNA 2'-O-methyltransferase activity (8); 3-demethylubiquinone 3-O-methyltransferase activity (1); methyltransferase cap2 activity (1); RNA 5'-gamma-phosphate methyltransferase activity (1)
Aspect: molecular function
Evidence codes: EXP inferred from experiment; IBA biological aspect of ancestor; IDA direct assay; IEA electronic annotation; ISO sequence orthology

Genes annotated directly (4):
- Bcdin3d (BCDIN3 domain containing): enables, IBA; ISO
- Coq3 (coenzyme Q3 methyltransferase): enables, IEA; ISO
- Henmt1 (HEN1 methyltransferase homolog 1 (Arabidopsis)): enables, IDA PMID:17652135; EXP PMID:18029764; IEA; IBA
- Mepce (methylphosphate capping enzyme): enables, IBA

Genes annotated directly: enables, IEA (6):
- Asmt (acetylserotonin O-methyltransferase)
- Cmtr1 (cap methyltransferase 1)
- Cmtr2 (cap methyltransferase 2)
- Comt (catechol-O-methyltransferase)
- Comtd1 (catechol-O-methyltransferase domain containing 1)
- Tomt (transmembrane O-methyltransferase)

Further genes annotated to more specific terms (13):
Mrm1, Lcmt2, Pcmt1, Icmt, Pcmtd1, Mrm2, Fbl, Fbll1, Dcph1, Pcmtd2, Mrm3, Ftsj3, Lcmt1
